7-Chloroisatin
Homo sapiens, DSigDB

Evidence: PubChem bioassay activity

Targets (3):
- TDP1 (tyrosyl-DNA phosphodiesterase 1): Potency 14.581 uM; Potency 23.1093 uM
- CASP6 (caspase 6)
- NSD2 (nuclear receptor binding SET domain protein 2): AC50_uM 9.86 uM
